tRNA modification
Caenorhabditis elegans, Gene Ontology annotations

The covalent alteration of one or more nucleotides within a tRNA molecule to produce a tRNA molecule with a sequence that differs from that coded genetically.

Identifier: GO:0006400
Parent terms: is a tRNA processing; is a RNA modification
Child terms with annotated genes: tRNA wobble base modification (30); tRNA dihydrouridine synthesis (4); tRNA threonylcarbamoyladenosine modification (4); charged-tRNA amino acid modification (1); tRNA methylation (21); tRNA pseudouridine synthesis (4); wybutosine biosynthetic process (1); tRNA thio-modification (12); tRNA methylthiolation (2); tRNA acetylation (1); mitochondrial tRNA modification (4)
Aspect: biological process
Evidence codes: IBA biological aspect of ancestor; IEA electronic annotation; ISS sequence or structural similarity

Genes annotated directly (6):
- C11D2.4 (Queuosine 5'-phosphate N-glycosylase/hydrolase): involved in, IBA
- wdr-4 (tRNA (guanine-N(7)-)-methyltransferase non-catalytic subunit): involved in, IBA
- thum-1 (THUMP domain-containing protein): involved in, IEA; IBA
- gro-1 (C2H2-type domain-containing protein): involved in, IBA; ISS PMID:11560893
- metl-1 (tRNA (guanine-N(7)-)-methyltransferase): involved in, IEA; ISS
- Y53C12A.10 (tRNA-uridine aminocarboxypropyltransferase 1): involved in, IBA; IEA

Genes annotated directly: involved in, IEA (9):
- alkb-8 (Fe2OG dioxygenase domain-containing protein)
- C04F5.8 (tRNA (guanine(46)-N(7))-methyltransferase)
- C35D10.12 (Methyltransferase type 11 domain-containing protein)
- F25B5.5 (CDK5RAP1-like protein)
- F40F9.10 (tRNA(Phe) (4-demethylwyosine(37)-C(7)) aminocarboxypropyltransferase)
- mtcu-1 (TrmE-type G domain-containing protein)
- tgt-1 (Queuine tRNA-ribosyltransferase catalytic subunit)
- tgt-2 (Queuine tRNA-ribosyltransferase accessory subunit 2)
- trm-1 (tRNA (guanine(26)-N(2))-dimethyltransferase)

Further genes annotated to more specific terms (50):
C01G10.10, C23G10.7, C45G9.2, C53A5.17, dph-3, dus-2, elpc-1, elpc-2, elpc-3, elpc-4, F13G3.6, F36A2.2, F46B6.4, F46B6.5, JC8.4, metl-2, moc-3, mpst-1, mpst-2, mpst-3, mpst-4, mpst-5, mpst-6, mpst-7, mtcu-2,
mttu-1, nath-10, nsun-2, pus-1, R74.7, secs-1, T14B4.1, tag-124, thum-3, trm-61A, trmt-10A, trmt-6, tut-1, tut-2, urm-1, W03F8.4, Y37E11B.5, Y48C3A.18, Y48C3A.20, Y49A3A.3, Y57G11C.43, Y71H2AM.1, Y73B6BL.29, Y92H12A.5, Y92H12BL.1
